Organism: Homo sapiens
Source: Harmonizome dataset COMPARTMENTS Curated Protein Localization Evidence Scores
Set type: cellular component
Association: protein-cellular component associations by integrating evidence from manual literature curation
Measurement: association by literature curation

Genes (596):
PTGS1, ERLIN2, G6PC1, ERP44, SREBF2, SREBF1, SLC28A3, PARP16, CD74, TOR1A, ATF6, ERLIN1, MX1, DDOST, CYP26A1, HSP90B1, ZFYVE27, SLC37A4, HLA-DRB4, YIF1A, GPAA1, RNF5, PMEL, INSIG1, HERPUD1,
SDCBP, SLC39A7, PEX16, RNF43, LRRC59, MARCHF5, CLSTN2, ATG14, CYP4A11, TREX1, ERN1, EMC10, KTN1, HSD3B2, HSD3B1, TRAM1, VRK2, SEC13, PSENEN, PGAP3, ASPH, SEC61B, HLA-DPB1, EIF5A, HSD3B7,
CASP4, PTGS2, CYP2C19, CYP3A43, BCAP31, ALG10, CLN3, CREB3, PSEN1, ORMDL3, ORMDL1, RASGRF2, GRM6, GPAT3, AGPAT3, CYP7B1, TMX1, CYP2J2, UBIAD1, APOL2, TRPM8, MAPK8IP1, SQLE, SPTLC2, SPTLC3,
SPTLC1, DHRS9, CYP4B1, CTDNEP1, DERL2, DERL3, SURF4, CYP7A1, SPPL2A, SPPL2C, SPPL2B, ATP2A1, ATP2A2, HLA-DPA1, DERL1, SPTSSB, SPTSSA, TOMM20, VKORC1L1, EMC9, EMC8, EMC3, EMC2, EMC1, EMC7,
EMC6, EMC4, MARCHF6, DEGS1, SGK1, SOAT2, TOR1AIP2, RNF185, SDR16C5, GPSM1, MLANA, INSIG2, CYP39A1, RPN1, CYP4F2, SELENOK, ITPR1, ITPR3, HLA-DRA, TLR3, UBXN8, SLC9A6, PLPP7, CLSTN3, CYB5A,
POR, SRPRA, ITPR2, TAPBP, ACSL4, TMPRSS3, RIC3, PLN, HTRA2, SPCS1, ACER3, SEC63, CYP21A2, YIPF5, PI4KB, APH1A, TECR, ELOVL1, ELOVL4, ANO5, CYP2C9, CYP2C8, NOMO2, FMO2, FMO3,
FMO1, FMO4, FMO5, STX17, LNPK, CYP3A4, RTN4, SLC16A11, SPINK5, CYP2A13, STING1, LMAN1, ZFYVE1, BNIP1, EGFR, NECAB3, SARAF, CYP2E1, HMGCR, DPAGT1, RTN2, RTN3, WFS1, DGAT2L6, RAB10,
LMAN2L, SLC35G1, MYRF, ATG9A, TRIM13, KDELR2, KDELR3, NR3C2, LTC4S, SELENOS, PITPNM1, SLC35D1, IL15RA, DHCR24, VMA21, CLGN, MMGT1, DOLK, PIGY, PIGV, PIGU, CYB5R3, HMGCLL1, CISD2, SRI,
EIF2AK3, PIGA, PIGB, PIGK, PIGS, PIGT, CYP3A7, STT3B, RCE1, TBC1D20, CYP8B1, AMFR, CYP2B6, CANX, TMED1, VAPB, TMTC2, CYP3A5, TMED2, CYP2R1, CKAP4, ALOX5AP, ZW10, OS9, ABCB9,
SLC27A2, SLC27A4, SLC27A5, AHRR, STT3A, ATF6B, NAT8, CYP1A2, CYP2A6, SIGMAR1, RTN1, PTGIS, ESYT1, PLOD3, ESYT2, NUS1, ESYT3, RSAD2, CYP46A1, RINT1, MOGS, CALHM1, HPN, BSCL2, UGT3A1,
ANKLE2, CYP1A1, ALG3, MIA3, CYP2C18, TMEM67, SPPL3, SGPL1, AADAC, TESPA1, CYP2D6, USP19, FDFT1, ATP10B, SAMD8, EBP, MPDU1, USP17L2, ENTPD2, ART1, RHBDF1, DCSTAMP, ERGIC2, C19orf12, RASGRP1,
HLA-DQB1, OCA2, HLA-DQB3, PLOD1, SEC61A1, SLC18A1, SLC17A3, STS, SSR2, SSR3, SSR4, POMT1, HM13, DPM3, DPM2, TAP2, SSR1, PSKH1, PLOD2, ANTXR2, STIM1, TAP1, HLA-DQA1, ALDH3A2, PIGO,
PIGW, RHBDD1, PIGM, SRP9P1, PIGX, BAX, PIGQ, PROS1, PLD1, PIGN, RYR3, RYR1, CD4, HLA-DQA2, PTDSS1, PTDSS2, SERP1, PEMT, LCLAT1, KDSR, MTDH, SLC33A1, GGCX, PIGL, PLD2,
PIGH, PIGG, SACM1L, PIGF, PIGC, PLAUR, EXT2, EXT1, GJA1, PTGES, CDIPT, MAGT1, ACSL5, SMPD4, ACSL6, ACSL1, CYP51A1, CYP4F3, CYP4F8, RPN2, RDH5, HSPA5, OSTC, CASQ1, CASQ2,
PLA2G2A, SOAT1, DAD1, PNPLA8, LPIN2, LPIN3, LPIN1, ACER1, SPCS3, SPCS2, HLA-DQB2, LPCAT4, LPCAT2, LPCAT3, ELOVL3, ELOVL2, ELOVL5, LPCAT1, ELOVL7, ELOVL6, SRD5A3, SRD5A2, SRD5A1, GJC1, PNPLA2,
HLA-B, MGLL, UBXN7, ALG5, TLR9, TLR8, TLR7, NOTCH4, NOTCH1, LRIT1, NOTCH2, NOTCH3, CERT1, NSDHL, CALR, CYP2F1, DMPK, LRAT, HSD11B1, UBXN1, SYVN1, PNPLA3, HLA-A, HLA-G, HLA-F,
SRP9, CYP2S1, PLD4, PPM1L, ALG8, ALG2, DHCR7, CDS1, IRAG1, ALG1, TMEM38B, TMEM38A, MSMO1, ALG6, CYP26C1, CYP26B1, SEC24D, HMOX1, HMOX2, ALG9, SEC22A, MGST2, RYR2, MGST3, MGST1,
LSS, VAPA, PTGDS, SRPRB, CYP17A1, VKORC1, TYRO3, G6PC2, CYP19A1, PLA2G4A, TUSC3, PKD2, HLA-DRB5, HLA-DRB1, HLA-DRB3, APOB, MBOAT2, MBOAT7, MBOAT4, UNC93B1, PITPNB, LPGAT1, VCP, SVIP, ATP2A3,
PLA2G4C, G6PC3, SEC11A, AGPAT2, AGPAT4, AGPAT5, GPAT4, SAR1B, DGAT2, DGAT1, JPH2, JPH3, JPH1, JPH4, SEC31A, SLC51A, FITM2, CYP2W1, RHBDF2, AGPAT1, FADS2, RDH10, SEC11C, PCYT1A, DTNBP1,
PCYT1B, ALG14, ALG13, ALG12, HLA-C, HLA-E, FAF2, FAF1, ANXA7, TBXAS1, DNAJB9, FADS1, ATL1, HSD17B12, UGT1A9, UGT1A4, CYP2U1, UGT1A6, PML, MLEC, DPM1, PGAP2, SELENOI, UGT1A1, IRAG2,
VAMP7, CEPT1, PDIA6, PCYT2, PGAP1, SGPP2, SGPP1, DOLPP1, EDEM1, EDEM3, EDEM2, MARCHF1, DEGS2, HSD17B7, HSD17B3, HSD17B2, SC5D, GJB1, SEC23A, UBQLN4, PDIA5, CERS4, CERS5, CERS2, CERS3,
CERS1, CERS6, TRDN, PLP2, PREB, EXTL3, SEC24B, CHERP, SEC24C, SEC24A, UGT1A7, DHDDS, RDH11, CYP1B1, CYP4F12, CYP4F11, TM7SF2, PIGP, TTC9B, FKBP5, FKBP8, FKBP6, FKBPL, FKBP7, FKBP2,
FKBP9, FKBP3, FITM1, RETSAT, FKBP1A, AKAP6, FKBP1B, SERINC1, FKBP11, FKBP10, FKBP4, FKBP14, EXTL1, FMN2, ANKS4B, RNF133, POMK, DNAJC3, CANT1, RRBP1, SCAP, TTYH1, LMF1, RHO, EXTL2,
UPK2, JAGN1, PORCN, EDA, REEP1, RNF180, CPT1C, ASPNAT, RP9, KRTCAP2, ABCD4, FXYD3, HRC, BCL2, DUOXA2, DUOXA1, DHRS7C, ARL6IP1, REEP6, REEP2, TRIQK

Gene set: endoplasmic reticulum membrane
The lipid bilayer surrounding the endoplasmic reticulum. (Gene Ontology, GO_0005789)
